# positive regulation of presynaptic active zone assembly

Organism: Homo sapiens
Source: Gene Ontology annotations
Aspect: biological process
Evidence codes: TAS traceable author statement

Any process that activates or increases the frequency, rate or extent of presynaptic active zone assembly.

Genes annotated directly (1):
- NRXN1 (neurexin 1): involved in, TAS PMID:15797875

Identifier: GO:1905520
Synonyms: positive regulation of pre-synaptic active zone assembly; positive regulation of pre-synaptic active zone formation; positive regulation of presynaptic active zone formation; up regulation of pre-synaptic active zone assembly; up regulation of pre-synaptic active zone formation; up regulation of presynaptic active zone assembly
Parent terms: is a regulation of presynaptic active zone assembly; is a positive regulation of presynapse assembly
Regulates: positively regulates presynaptic active zone assembly
